Relations of Homo sapiens UGT8 in MSigDB transcription factor motif sets, through Pathway Commons

UGT8 has its expression controlled by FOXO4.